GO term: autophagy
Species: Candidozyma auris
Database: Gene Ontology annotations
Description: The cellular catabolic process in which cells digest cellular materials, such as organelles and other macromolecular constituents, or non-self materials such as intracellular pathogens. Autophagy serves to provide essential nutrients under conditions of cellular stress; or can remodel intracellular structures during cell differentiation.
Identifier: GO:0006914
Parent terms: is a catabolic process; is a process utilizing autophagic mechanism
Child terms with annotated genes: autophagy of mitochondrion (4); macroautophagy (12)
Aspect: biological process
Evidence codes: IEA electronic annotation

Genes annotated directly: acts upstream of or within, IEA (10):
B9J08_000773, B9J08_001722, B9J08_002417, B9J08_003258, B9J08_004648, B9J08_004827, CJI97_000961, CJI97_002451, CJI97_003333, CJI97_005215

Further genes annotated to more specific terms (10):
- B9J08_003208
- B9J08_003355
- B9J08_003496
- B9J08_003851
- B9J08_004641
- B9J08_004939
- B9J08_005037
- B9J08_005081
- B9J08_005379
- CJI97_004811
